clathrin binding
Xenopus laevis, Gene Ontology annotations

Binding to a clathrin heavy or light chain, the main components of the coat of coated vesicles and coated pits, and which also occurs in synaptic vesicles.

Identifier: GO:0030276
Parent terms: is a protein binding
Child terms with annotated genes: clathrin light chain binding (8)
Aspect: molecular function
Evidence codes: IEA electronic annotation

Genes annotated directly: enables, IEA (18):
- aftph.L (aftiphilin L homeolog)
- aftph.S (aftiphilin S homeolog)
- ap1b1.L (adaptor related protein complex 1 subunit beta 1 L homeolog)
- ap1b1.S (adaptor related protein complex 1 subunit beta 1 S homeolog)
- ap2b1.L (adaptor related protein complex 2 subunit beta 1 L homeolog)
- ap2b1.S (adaptor related protein complex 2 subunit beta 1 S homeolog)
- ap4b1.L (adaptor related protein complex 4 subunit beta 1 L homeolog)
- hip1.L (huntingtin interacting protein 1 L homeolog)
- hip1.S (huntingtin interacting protein 1 S homeolog)
- hip1r.L (huntingtin interacting protein 1 related L homeolog)
- hip1r.S (huntingtin interacting protein 1 related S homeolog)
- picalm.L (phosphatidylinositol binding clathrin assembly protein L homeolog)
- picalm.S (phosphatidylinositol binding clathrin assembly protein S homeolog)
- picalml.S (phosphatidylinositol binding clathrin assembly protein like S homeolog)
- snap91.L (synaptosome associated protein 91kDa L homeolog)
- snap91.S (synaptosome associated protein 91kDa S homeolog)
- tom1.S (target of myb1 membrane trafficking protein S homeolog)
- tom1l2.L (target of myb1 like 2 membrane trafficking protein L homeolog)

Further genes annotated to more specific terms (8):
nsg1.S, cltcl1.L, cltc.L, nsg2.S, nsg2.L, cltc.S, nsg1.L, cltcl1.S
